Phenotype: Enamel hypoplasia
Species: Homo sapiens
Database: Human Phenotype Ontology gene annotations
Description: Developmental hypoplasia of the dental enamel.
Identifier: HP:0006297
Synonyms: Dental enamel hypoplasia; Enamel hypotrophy; Enamel, underdeveloped; Hypoplasia of dental enamel; Hypoplasia of tooth enamel; Underdeveloped teeth enamel
Parent terms: is a Abnormal dental enamel morphology; is a Hypoplasia of teeth

Genes with this phenotype in their diseases (110):
- AARS1 (alanyl-tRNA synthetase 1): Trichothiodystrophy (ORPHA:33364, occasional)
- AIRE (autoimmune regulator): Autoimmune polyendocrinopathy type 1 (ORPHA:3453, frequent); autoimmune polyendocrine syndrome type 1 (OMIM:240300, 67/93)
- ALDH3A2 (aldehyde dehydrogenase 3 family member A2): Sjögren-Larsson syndrome (ORPHA:816, very rare); Sjogren-Larsson syndrome (OMIM:270200)
- AMBN (ameloblastin): amelogenesis imperfecta type 1F (OMIM:616270, 4/4)
- AMELX (amelogenin X-linked): amelogenesis imperfecta type 1E (OMIM:301200)
- ATR (ATR checkpoint kinase): familial cutaneous telangiectasia and oropharyngeal predisposition cancer syndrome (OMIM:614564, 2/12); Seckel syndrome 1 (OMIM:210600)
- C1R (complement C1r): Periodontal Ehlers-Danlos syndrome (ORPHA:75392, frequent)
- C1S (complement C1s): Periodontal Ehlers-Danlos syndrome (ORPHA:75392, frequent)
- CARS1 (cysteinyl-tRNA synthetase 1): Trichothiodystrophy (ORPHA:33364, occasional)
- CEP152 (centrosomal protein 152): Seckel syndrome 5 (OMIM:613823, 2/6)
- CHD3 (chromodomain helicase DNA binding protein 3): Snijders Blok-Campeau syndrome (OMIM:618205, 1/35)
- CLDN1 (claudin 1): neonatal ichthyosis-sclerosing cholangitis syndrome (OMIM:607626, 2/3)
- CLDN16 (claudin 16): renal hypomagnesemia 3 (OMIM:248250, 4/6)
- COG6 (component of oligomeric golgi complex 6): Hypohidrosis-enamel hypoplasia-palmoplantar keratoderma-intellectual disability syndrome (ORPHA:363523, frequent); COG6-congenital disorder of glycosylation (OMIM:614576, 1/3); Shaheen Syndrome (OMIM:615328)
- COL17A1 (collagen type XVII alpha 1 chain): Late-onset junctional epidermolysis bullosa (ORPHA:79406, frequent); Intermediate generalized junctional epidermolysis bullosa (ORPHA:79402, occasional); junctional epidermolysis bullosa, non-Herlitz type (OMIM:226650, 3/3); 1 more
- COL7A1 (collagen type VII alpha 1 chain): Autosomal recessive generalized dystrophic epidermolysis bullosa, severe form (ORPHA:79408); Recessive dystrophic epidermolysis bullosa inversa (ORPHA:79409); recessive dystrophic epidermolysis bullosa (OMIM:226600); 2 more
- CREBBP (CREB binding lysine acetyltransferase): Rubinstein-Taybi syndrome due to CREBBP mutations (OMIM:180849)
- CTBP1 (C-terminal binding protein 1): hypotonia, ataxia, developmental delay, and tooth enamel defect syndrome (OMIM:617915, 4/4)
- CTSK (cathepsin K): Pycnodysostosis (ORPHA:763, occasional)
- CYP27B1 (cytochrome P450 family 27 subfamily B member 1): vitamin D-dependent rickets, type 1A (OMIM:264700); Hypocalcemic vitamin D-dependent rickets (ORPHA:289157, occasional)
- CYP2R1 (cytochrome P450 family 2 subfamily R member 1): Hypocalcemic vitamin D-dependent rickets (ORPHA:289157, occasional)
- DBR1 (debranching RNA lariats 1): Trichothiodystrophy (ORPHA:33364, occasional)
- DDX59 (DEAD-box helicase 59): Orofaciodigital syndrome type 5 (ORPHA:2919, occasional)
- DLX3 (distal-less homeobox 3): hypomaturation-hypoplastic amelogenesis imperfecta with taurodontism (OMIM:104510, 11/11)
- DNAJC21 (DnaJ heat shock protein family (Hsp40) member C21): bone marrow failure syndrome 3 (OMIM:617052)
- EDA (ectodysplasin A): Oligodontia (ORPHA:99798, occasional)
- EDARADD (EDAR associated via death domain): Oligodontia (ORPHA:99798, occasional)
- EP300 (EP300 lysine acetyltransferase): Rubinstein-Taybi syndrome due to CREBBP mutations (OMIM:180849)
- ERCC1 (ERCC excision repair 1, endonuclease non-catalytic subunit): Cockayne syndrome type 2 (ORPHA:90322, occasional)
- ERCC2 (ERCC excision repair 2, TFIIH core complex helicase subunit): Trichothiodystrophy (ORPHA:33364, occasional)
- ERCC3 (ERCC excision repair 3, TFIIH core complex helicase subunit): Trichothiodystrophy (ORPHA:33364, occasional)
- ERCC4 (ERCC excision repair 4, endonuclease catalytic subunit): Cockayne syndrome type 1 (ORPHA:90321, occasional); XFE progeroid syndrome (OMIM:610965, 1/1)
- ERCC6 (ERCC excision repair 6, chromatin remodeling factor): Cockayne syndrome type 3 (ORPHA:90324, occasional); Cockayne syndrome type 1 (ORPHA:90321, occasional); Cockayne syndrome type 2 (ORPHA:90322, occasional)
- ERCC8 (ERCC excision repair 8, CSA ubiquitin ligase complex subunit): Cockayne syndrome type 3 (ORPHA:90324, occasional); Cockayne syndrome type 1 (ORPHA:90321, occasional); Cockayne syndrome type 2 (ORPHA:90322, occasional); 1 more
- FAM20C (FAM20C golgi associated secretory pathway kinase): lethal osteosclerotic bone dysplasia (OMIM:259775, occasional)
- FBXO28 (F-box protein 28): developmental and epileptic encephalopathy 100 (OMIM:619777, 1/1)
- FGF10 (fibroblast growth factor 10): lacrimoauriculodentodigital syndrome 3 (OMIM:620193, 1/2); Lacrimoauriculodentodigital syndrome (ORPHA:2363, occasional)
- FGFR1 (fibroblast growth factor receptor 1): Oligodontia (ORPHA:99798, occasional)
- FGFR2 (fibroblast growth factor receptor 2): LADD syndrome 1 (OMIM:149730); Lacrimoauriculodentodigital syndrome (ORPHA:2363, occasional)
- FGFR3 (fibroblast growth factor receptor 3): Lacrimoauriculodentodigital syndrome (ORPHA:2363, occasional)
- FLNB (filamin B): spondylocarpotarsal synostosis syndrome (OMIM:272460); Spondylocarpotarsal synostosis (ORPHA:3275, frequent)
- FOSL2 (FOS like 2, AP-1 transcription factor subunit): aplasia cutis-enamel dysplasia syndrome (OMIM:620789, 9/9)
- GALNT3 (polypeptide N-acetylgalactosaminyltransferase 3): tumoral calcinosis, hyperphosphatemic, familial, 1 (OMIM:211900)
- GJA1 (gap junction protein alpha 1): oculodentodigital dysplasia (OMIM:164200)
- GNAS (GNAS complex locus): Pseudohypoparathyroidism type 1B (ORPHA:94089, frequent); pseudopseudohypoparathyroidism (OMIM:612463); pseudohypoparathyroidism type 1C (OMIM:612462); 3 more
- GNB2 (G protein subunit beta 2): neurodevelopmental disorder with hypotonia and dysmorphic facies (OMIM:619503, 1/12)
- GREM2 (gremlin 2, DAN family BMP antagonist): Oligodontia (ORPHA:99798, occasional)
- GRHL2 (grainyhead like transcription factor 2): nail and teeth abnormalities-marginal palmoplantar keratoderma-oral hyperpigmentation syndrome (OMIM:616029, 6/6)
- GTF2E2 (general transcription factor IIE subunit 2): Trichothiodystrophy (ORPHA:33364, occasional)
- GTF2H5 (general transcription factor IIH subunit 5): Trichothiodystrophy (ORPHA:33364, occasional)
- HLA-DQA1 (major histocompatibility complex, class II, DQ alpha 1): celiac disease (OMIM:212750)
- HLA-DQB1 (major histocompatibility complex, class II, DQ beta 1): celiac disease (OMIM:212750)
- IFT122 (intraflagellar transport 122): cranioectodermal dysplasia 1 (OMIM:218330)
- IRF6 (interferon regulatory factor 6): Oligodontia (ORPHA:99798, occasional)
- IRX5 (iroquois homeobox 5): craniofacial dysplasia - osteopenia syndrome (OMIM:611174, 5/5)
- ITGA6 (integrin subunit alpha 6): junctional epidermolysis bullosa with pyloric atresia (OMIM:226730); Junctional epidermolysis bullosa with pyloric atresia (ORPHA:79403, frequent)
- ITGB4 (integrin subunit beta 4): junctional epidermolysis bullosa with pyloric atresia (OMIM:226730); Junctional epidermolysis bullosa with pyloric atresia (ORPHA:79403, frequent); Intermediate generalized junctional epidermolysis bullosa (ORPHA:79402, occasional); 1 more
- ITGB6 (integrin subunit beta 6): amelogenesis imperfecta type 1H (OMIM:616221)
- KCNJ2 (potassium inwardly rectifying channel subfamily J member 2): Andersen-Tawil syndrome (OMIM:170390)
- KRT14 (keratin 14): Naegeli-Franceschetti-Jadassohn syndrome (ORPHA:69087, occasional); Autosomal dominant generalized epidermolysis bullosa simplex, severe form (ORPHA:79396, frequent)
- KRT5 (keratin 5): Autosomal dominant generalized epidermolysis bullosa simplex, severe form (ORPHA:79396, frequent)
- LAMA3 (laminin subunit alpha 3): Severe generalized junctional epidermolysis bullosa (ORPHA:79404, very frequent); laryngo-onycho-cutaneous syndrome (OMIM:245660, 6/6); Intermediate generalized junctional epidermolysis bullosa (ORPHA:79402, occasional); 2 more
- LAMB3 (laminin subunit beta 3): Severe generalized junctional epidermolysis bullosa (ORPHA:79404, very frequent); amelogenesis imperfecta type 1A (OMIM:104530, 2/2); Intermediate generalized junctional epidermolysis bullosa (ORPHA:79402, occasional); 2 more
- LAMC2 (laminin subunit gamma 2): Severe generalized junctional epidermolysis bullosa (ORPHA:79404, very frequent); Intermediate generalized junctional epidermolysis bullosa (ORPHA:79402, occasional); junctional epidermolysis bullosa Herlitz type (OMIM:226700)
- LMX1B (LIM homeobox transcription factor 1 beta): Nail-patella syndrome (ORPHA:2614, occasional)
- LONP1 (lon peptidase 1, mitochondrial): CODAS syndrome (OMIM:600373, 2/2)
- LRP4 (LDL receptor related protein 4): Cenani-Lenz syndactyly syndrome (OMIM:212780, 2/10)
- LRP6 (LDL receptor related protein 6): Oligodontia (ORPHA:99798, occasional)
- MMP1 (matrix metallopeptidase 1): Autosomal recessive generalized dystrophic epidermolysis bullosa, severe form (ORPHA:79408)
- MPLKIP (M-phase specific PLK1 interacting protein): Trichothiodystrophy (ORPHA:33364, occasional)
- MSX1 (msh homeobox 1): Oligodontia (ORPHA:99798, occasional)
- MYH3 (myosin heavy chain 3): Spondylocarpotarsal synostosis (ORPHA:3275, frequent)
- NECTIN4 (nectin cell adhesion molecule 4): ectodermal dysplasia-syndactyly syndrome 1 (OMIM:613573)
- NF1 (neurofibromin 1): 17q11.2 microduplication syndrome (ORPHA:139474, frequent)
- NSD1 (nuclear receptor binding SET domain protein 1): Sotos syndrome (OMIM:117550, 2/8)
- NUP133 (nucleoporin 133): Galloway-Mowat syndrome 8 (OMIM:618349, 2/4)
- OCRL (OCRL inositol polyphosphate-5-phosphatase): oculocerebrorenal syndrome (OMIM:309000)
- ODAPH (odontogenesis associated phosphoprotein): amelogenesis imperfecta hypomaturation type 2A4 (OMIM:614832)
- OFD1 (OFD1 centriole and centriolar satellite protein): orofaciodigital syndrome I (OMIM:311200)
- PAK2 (p21 (RAC1) activated kinase 2): Knobloch syndrome 2 (OMIM:618458, 2/2)
- PAX9 (paired box 9): Oligodontia (ORPHA:99798, occasional)
- PCNT (pericentrin): microcephalic osteodysplastic primordial dwarfism type II (OMIM:210720)
- PEX1 (peroxisomal biogenesis factor 1): Heimler syndrome 1 (OMIM:234580, 14/14)
- PGAP1 (post-GPI attachment to proteins inositol deacylase 1): intellectual disability, autosomal recessive 42 (OMIM:615802, 1/1)
- PIK3C2A (phosphatidylinositol-4-phosphate 3-kinase catalytic subunit type 2 alpha): Oculoskeletodental syndrome (ORPHA:557003, occasional)
- PLEC (plectin): junctional epidermolysis bullosa with pyloric atresia (OMIM:226730); epidermolysis bullosa simplex 5B, with muscular dystrophy (OMIM:226670)
- POLD3 (DNA polymerase delta 3, accessory subunit): immunodeficiency 122 (OMIM:620869, 1/2)
- PORCN (porcupine O-acyltransferase): focal dermal hypoplasia (OMIM:305600); Focal dermal hypoplasia (ORPHA:2092, frequent)
- PTDSS1 (phosphatidylserine synthase 1): Lenz-Majewski hyperostotic dwarfism (OMIM:151050, 4/4)
- RHOA (ras homolog family member A): ectodermal dysplasia with facial dysmorphism and acral, ocular, and brain anomalies (OMIM:618727, 1/7)
- RNF113A (ring finger protein 113A): Trichothiodystrophy (ORPHA:33364, occasional)
- ROGDI (rogdi atypical leucine zipper): amelocerebrohypohidrotic syndrome (OMIM:226750)
- RUNX2 (RUNX family transcription factor 2): cleidocranial dysplasia 1 (OMIM:119600)
- SATB1 (SATB homeobox 1): KOHLSCHUTTER-TONZ SYNDROME-LIKE (OMIM:619229, 3/25)
- SCUBE3 (signal peptide, CUB domain and EGF like domain containing 3): short stature, facial dysmorphism, and skeletal anomalies with or without cardiac anomalies 2 (OMIM:619184, 4/15)
- SLC10A7 (solute carrier family 10 member 7): short stature, amelogenesis imperfecta, and skeletal dysplasia with scoliosis (OMIM:618363, 5/5)
- SLC35A2 (solute carrier family 35 member A2): SLC35A2-congenital disorder of glycosylation (OMIM:300896, 1/3)
- SMARCA2 (SWI/SNF related BAF chromatin remodeling complex subunit ATPase 2): blepharophimosis-impaired intellectual development syndrome (OMIM:619293, 1/12)
- SMOC2 (SPARC related modular calcium binding 2): dentin dysplasia type I (OMIM:125400, 2/2)
- SP6 (Sp6 transcription factor): amelogenesis imperfecta, IIa 1K (OMIM:620104, 10/10)
- STX16 (syntaxin 16): Pseudohypoparathyroidism type 1B (ORPHA:94089, frequent)
- SUMO1 (small ubiquitin like modifier 1): Oligodontia (ORPHA:99798, occasional)
- TARS1 (threonyl-tRNA synthetase 1): Trichothiodystrophy (ORPHA:33364, occasional)
- TGFA (transforming growth factor alpha): Oligodontia (ORPHA:99798, occasional)
- TP63 (tumor protein p63): Rapp-Hodgkin syndrome (OMIM:129400, 1/1)
- TRIM37 (tripartite motif containing 37): mulibrey nanism (OMIM:253250, 1/42)
- TTC7A (tetratricopeptide repeat domain 7A): gastrointestinal defects and immunodeficiency syndrome 1 (OMIM:243150, 1/1)
- VDR (vitamin D receptor): vitamin D-dependent rickets, type 2A (OMIM:277440)
- WNT10A (Wnt family member 10A): Oligodontia (ORPHA:99798, occasional)
- WNT10B (Wnt family member 10B): Oligodontia (ORPHA:99798, occasional)
